CTD Gene-Chemical Interactions
Organism: Homo sapiens
Source: Harmonizome
Chemical-gene interactions curated from literature

## deacylcortivazol
Genes: MAPK14, NR3C1

## arachidin-1
Genes: CEBPB, CEBPG

## perfluorooctanesulfonamide
Genes: PPARA

## BN 50739
Genes: NFKBIA, PTAFR

## androstan-3-ol
Genes: AR, CYP2B6, NCOA1, NCOA6, NR1I2, NR1I3

## arctiin
A lignan that has formula C27H34O11. (Chemical Entities of Biological Interest Ontology, CHEBI_80793)
Genes: IL6, TNF

## Promensil
Genes: KLK3, TFF1

## Phenylglyoxal
Genes: AKR1A1, AKR1B1, FUT8

## 1,6-dinitropyrene
A pyrene that has formula C16H8N2O4. (Chemical Entities of Biological Interest Ontology, CHEBI_34066)
Genes: CYP1A1, CYP1A2, CYP3A4, NQO1

## Octanols
Genes: ADH5, HTR3A, HTR3B, L1CAM

## Guanylyl Imidodiphosphate
Genes: CHRM3, CRH, GMDS, LHB, POMC

## buprofezin
A thiadiazinane that has formula C16H23N3OS. (Chemical Entities of Biological Interest Ontology, CHEBI_3218)
Genes: RARA

## GSK 2324
Genes: NCOA1, NR1H4

## idobenzamide
Genes: DRD2

## mitemcinal
Genes: KCNH2

## Triazoles
An azole in which the five-membered heterocyclic aromatic skeleton contains three N atoms and two C atoms. (Chemical Entities of Biological Interest Ontology, CHEBI_35727)
Genes: ACHE, CRHR1, HCAR3, METAP2, NR1I3

## pirfenidone
Genes: ESR1, JUN, MAPK12, TGFB1

## virodhamine
Genes: CNR1, CNR2, CXCL8, PPARA, TNF

## zaleplon
A pyrazolo[1,5-a]pyrimidine having a nitrile group at position 3 and a 3-(N-ethylacetamido)phenyl substituent at the 7-position. (Chemical Entities of Biological Interest Ontology, CHEBI_10102)
Genes: AOX1

## piplartine
A cinnamamide that has formula C17H19NO5. (Chemical Entities of Biological Interest Ontology, CHEBI_8241)
Genes: CCND1, CDK2, MAPK1, MAPK3, RAF1

## Fumarates
Genes: SLC22A7

## Phytol
A diterpenoid that is hexadec-2-en-1-ol substituted by methyl groups at positions 3, 7, 11 and 15. (Chemical Entities of Biological Interest Ontology, CHEBI_17327)
Genes: ALDH3A2, PPARA, PPARGC1B

## Omacor
Genes: PON1

## Phenetidine
Genes: PTGS2

## tiotropium
Genes: CHRM1, CHRM2, CHRM3, CHRM4, CHRM5, TNF

## Apamin
Genes: KCNN1, KCNN2, KCNN3

## cefepime
A cephalosporin bearing (1-methylpyrrolidinium-1-yl)methyl and (2Z)-2-(2-amino-1,3-thiazol-4-yl)-2-(methoxyimino)acetamido groups at positions 3 and 7, respectively, of the cephem skeleton. (Chemical Entities of Biological Interest Ontology, CHEBI_478164)
Genes: CAT, DHFR, PGD

## chloramine
A halide that has formula ClH2N. (Chemical Entities of Biological Interest Ontology, CHEBI_82415)
Genes: RB1, XDH

## DRF 2519
Genes: PPARG

## 2,4-dichloroaniline
A dichloroaniline carrying chloro substituents at positions 2 and 4. (Chemical Entities of Biological Interest Ontology, CHEBI_46635)
Genes: MPO

